Gene list: PMC5404927-elife-24463-supp1.xlsx-1b ERM proteome-Gene Names ETV5
Species: Homo sapiens
Database: Enrichr library Rummagene transcription factors
Study: PMC5404927
Set type: gene sets mined from supplementary tables of open-access papers
Resource: https://rummagene.com/

Genes (619):
AAAS, ABCD3, ABHD6, ACBD3, ACBD5, ACSL1, ACSL3, ADAM15, ADAM9, ADPGK, AGPAT1, AGPAT4, AHCTF1, AK2, AKAP1, ALAS1, ALDH1A2, ALDH3A2, ALG1, ALG11, ALG12, ALG14, ALG1L2, ALG2, ALG5,
ALKBH5, AMFR, ANKLE2, ANKRD46, ANO10, APH1A, API5, APLP2, APOL1, APOL2, APP, ARFGAP1, ARGLU1, ARID1A, ARL6IP1, ARL6IP6, ARMC10, ARMCX3, ARV1, ASPH, ATAD1, ATAD3A, ATAD3B, ATAD3C, ATF6,
ATL2, ATL3, ATP13A1, ATP1B3, ATP2A2, ATP2C1, ATP6AP2, ATP6V0A1, ATP6V0A2, ATP6V0D1, ATP6V1B2, ATP7B, ATP9A, AUP1, B3GALT6, BAZ2A, BCAP31, BCL2L13, BEND3, BET1L, BMS1, BNIP1, BTAF1, BTN2A1, BTN2A2,
BTN2A3P, CALU, CAMLG, CANX, CBR4, CBX1, CBX3, CCAR1, CCDC127, CCDC134, CCDC186, CCDC47, CCNK, CCPG1, CDC5L, CDK5RAP3, CDKAL1, CDS1, CDS2, CHCHD3, CIAO2A, CIAO2B, CISD2, CKAP4, CLCC1,
CLCN3, CLMN, CLPTM1, CLPTM1L, COG1, COG3, COG4, COG5, COG6, COG7, COG8, COMT, COMTD1, CPD, CPSF1, CPSF4, CPSF6, CPSF7, CPT1A, CSTF1, CTAGE1, CTAGE15, CTAGE4, CTAGE6, CTAGE8,
CTAGE9, CTDSPL2, CTNNBL1, CUX1, CWC22, CYB5R3, CYC1, CYCS, CYP20A1, CYP51A1, DDRGK1, DDX42, DEGS1, DGKE, DHRS13, DHRS7, DHRS7B, DHX16, DNAJB12, DNAJC1, DNAJC11, DNAJC16, DNAJC8, DOCK6, DPM1,
DPM3, ECE1, ELMOD2, ELOVL5, EMC2, EMD, ERGIC2, ERLIN1, ERLIN2, ERO1A, ERP29, ERP44, ESYT1, ESYT2, EWSR1, EXD2, FADS1, FADS2, FAF2, FAM114A2, FAM177A1, FAM50A, FANCI, FAR1, FAR2,
FCF1, FIP1L1, FKBP10, FKBP8, FLVCR1, FNDC3A, FUNDC2, FUS, GALNT2, GANAB, GBA1, GCC2, GDAP1, GDPD1, GGCX, GGT7, GHDC, GLE1, GLG1, GOLGA2, GOLGA3, GOLGA4, GOLGA5, GOPC, GOSR1,
GOSR2, GPAT4, GPR180, GPX8, GRAMD1A, GTPBP4, HACD3, HACL2, HADHA, HAL, HK1, HM13, HMGCR, HNRNPA3, HNRNPD, HNRNPU, HNRNPUL1, HSP90B1, HSP90B2P, HSPA13, HSPE1, IGF2R, IK, IMMT, INO80,
IP6K1, ITGB1, ITM2C, ITPR1, ITPR2, ITPR3, ITPRIP, ITPRIPL1, JAGN1, JPH1, KCTD6, KHDRBS1, KLHL22, KTN1, LAMC1, LAMP1, LAMTOR1, LAMTOR2, LAMTOR3, LBR, LCLAT1, LEMD2, LEMD3, LETM1, LMAN1,
LMAN2, LMAN2L, LMBR1, LMF2, LMNA, LMNB1, LMNB2, LPCAT1, LPCAT2, LPCAT4, LRATD2, LRCH4, LRIG2, LRP1, LRRC59, LSS, M6PR, MACO1, MAGT1, MARCHF5, MARCHF6, MAVS, MBLAC2, MBOAT2, MBOAT7,
MCL1, ME2, MESD, METTL9, MFF, MFN1, MFN2, MIA2, MIA3, MLEC, MLF2, MMS19, MOGS, MOSPD1, MOSPD2, MRPL2, MTARC1, MTARC2, MTDH, MTX1, MTX2, MXRA7, MYBBP1A, MYO19, NAPG,
NBAS, NCSTN, NDC1, NDFIP2, NDUFA8, NDUFB10, NDUFB6, NDUFB9, NDUFS1, NELFA, NEMP1, NFXL1, NME3, NPC1, NPLOC4, NUCB1, NUCLEOLIN, NUDT21, NUP107, NUP133, NUP155, NUP160, NUP205, NUP210, NUP35,
NUP42, NUP54, NUP62, NUP85, NUP88, NUP93, NUP98, NUS1, OCIAD1, ODR4, OPA1, ORMDL2, OSBP, OSBPL10, OSBPL11, OSBPL8, OTULINL, P3H1, P4HA1, P4HB, PABPN1, PARP16, PDIA4, PDIA5, PDIA6,
PDK1, PDXDC1, PDXDC2P, PDZD8, PEX14, PEX3, PEX6, PGRMC1, PGRMC2, PI4K2A, PIAS1, PIGA, PIGO, PIGS, PIGU, PKD2, PLD3, PLEKHA8, PLEKHA8P1, PLPP6, PLRG1, PLXNB2, PMAIP1, PNPLA6, POGLUT3,
POLD1, POR, PPP1R10, PRAF2, PRCC, PRDX3, PRDX4, PREB, PRKCSH, PRR11, PRRC1, PSEN2, PSME3, PSPC1, PTDSS1, PTDSS2, PTPN1, PTRH2, PUSL1, RAB10, RAB13, RAB14, RAB18, RAB1A, RAB24,
RAB29, RAB2A, RAB2B, RAB32, RAB39B, RAB3A, RAB3D, RAB5A, RAB5B, RAB5C, RAB6B, RAB7A, RAB8A, RAB8B, RAB9A, RABL3, RAE1, RBM10, RBM19, RBMX, RCE1, RCN2, RDH10, REEP1, REEP3,
REEP4, REEP5, RER1, RETREG3, RETSAT, RFT1, RFX1, RHBDD1, RHBDD2, RHBDD3, RHOT1, RHOT2, RMDN3, RMP64, RNF170, RNF5, RPN1, RPRD1B, RRBP1, RTN1, RTN2, RTN3, RTN4, SACM1L, SAMM50,
SAR1A, SARAF, SART1, SART3, SC5D, SCAMP1, SCAP, SCCPDH, SCD, SCFD1, SCFD2, SEC22A, SEC22B, SEC23A, SEC23B, SEC24D, SEC61A1, SEC61B, SEC61G, SEC62, SEC63, SELENOK, SELENOS, SF3A1, SF3B1,
SF3B2, SFPQ, SFXN2, SFXN4, SGPL1, SIGMAR1, SLC12A9, SLC1A3, SLC25A11, SLC25A35, SLC25A46, SLC27A3, SLC27A4, SLC30A5, SLC30A6, SLC30A7, SLC33A1, SLC35E1, SLC6A15, SLC6A8, SLC75A1, SLIT2, SMARCA1, SMARCA4, SMARCC2,
SMARCD2, SMCR8, SNAP29, SNRPA, SNW1, SNX14, SPNS1, SPRYD7, SPTLC1, SPTLC2, SQLE, SRPRA, SRPRB, SRRT, ST7, STBD1, STIM1, STIM2, STOM, STT3B, STX12, STX17, STX18, STX5, STX7,
STX8, SUMO1, SUPT5H, SUPT6H, SURF4, SYAP1, SYNE1, SYNGR1, SYNJ2BP, TACC1, TAF15, TAP1, TAPT1, TBC1D22A, TBL2, TDRKH, TECR, TEX2, TEX264, TFRC, THEM6, THRAP3, TJAP1, TM9SF2, TM9SF4,
TMED8, TMED9, TMEM109, TMEM131, TMEM131L, TMEM161A, TMEM201, TMEM209, TMEM214, TMEM33, TMEM43, TMF1, TMPO, TMX1, TMX2, TMX3, TOMM70, TOP2A, TOR1AIP2, TPR, TRA2B, TRABD, TRIM59, TRIP11, TXNDC5,
U2AF2, UBAC2, UBE2G2, UBE2J1, UBE4A, UBXN4, UBXN8, UFL1, UFSP2, UGGT1, UGT8, USO1, USP33, VAMP4, VAMP8, VAPA, VAPB, VCP, VDAC1, VEZT, VMA22, VMP1, VPS13A, VPS13B, VPS13D,
VPS52, VRK2, VTI1B, WFS1, WWOX, YIF1B, YIPF4, YIPF5, YLPM1, ZC3H18, ZC3H4, ZDHHC12, ZDHHC13, ZDHHC17, ZDHHC3, ZDHHC6, ZFPL1, ZMPSTE24, ZNF687
